abnormal chemically-elicited antinociception
Mus musculus, Mouse Genome Informatics, Mammalian Phenotype annotations of single-gene genotypes

change in the analgesic effect of chemical substances

Identifier: MP:0001980
Synonyms: abnormal chemically-elicited analgesia
Parent terms: is a abnormal pain threshold
Child terms with annotated genes: increased chemically-elicited antinociception (8); decreased chemically-elicited antinociception (19)

Genes whose perturbation gives this phenotype (6):
- Penk (preproenkephalin): Penk<tm1Jep>/Penk<tm1Jep> PMID:12486185
- Calca (calcitonin/calcitonin-related polypeptide, alpha): Calca<tm1Jpc>/Calca<tm1Jpc> PMID:11276224
- Oprk1 (opioid receptor, kappa 1): Oprk1<tm1Jep>/Oprk1<tm1Jep> PMID:26377476
- Oprm1 (opioid receptor, mu 1): Oprm1<tm1Shlz>/Oprm1<tm1Shlz> PMID:21957251
- Gnaz (guanine nucleotide binding protein, alpha z subunit): Gnaz<tm1Iah>/Gnaz<tm1Iah> PMID:10869496; Gnaz<tm1Iah>/Gnaz<+> PMID:15033343
- Oprd1 (opioid receptor, delta 1): Oprd1<tm1Jep>/Oprd1<tm1Jep> PMID:12486185

Further genes annotated to more specific terms (23):
Slc6a2 Il6 Tamalin Cacna1b Ntsr1 Abcc3 Chrm2 Grin2a Chrna4 Chrnb2 Gpr139 Kcna1 Oprl1 Mgll Ppp1r14c Arrb2 Pdyn Bdkrb1 Pm20d1 Prlhr Cnr1 Faah Camk4
